benign neonatal seizures
Xenopus tropicalis, Alliance of Genome Resources disease annotations

A neonatal period electroclinical syndrome that is characterized by tonic-clonic seizures in newborns occurring within the first seven days of life and ceasing within the first 15 weeks of life and has material basis in autosomal dominant inheritance of voltage-gated potassium channels or a chromosomal inversion.

Identifier: DOID:14264
Synonyms: benign neonatal convulsion; benign neonatal convulsions; Benign Neonatal Epilepsies; benign neonatal epilepsy; Benign Neonatal-Infantile Epilepsies; Benign Neonatal-Infantile Epilepsy
Parent terms: is a neonatal period electroclinical syndrome; is a Infant, Newborn, Diseases
Evidence codes: IEA electronic annotation

Associated genes (3):
- atp1a2 (ATPase, Na+/K+ transporting, alpha 2 polypeptide): implicated via orthology, IEA based on ATP1A2 (Hsa)
- kcnq2 (potassium channel, voltage gated KQT-like subfamily Q, member 2): implicated via orthology, IEA based on KCNQ2 (Hsa), Kcnq2 (Mmu)
- kcnq3 (potassium voltage-gated channel subfamily Q member 3): implicated via orthology, IEA based on KCNQ3 (Hsa), Kcnq3 (Mmu)
